# positive regulation of receptor clustering

Organism: Bos taurus
Source: Gene Ontology annotations
Aspect: biological process
Evidence codes: ISS sequence or structural similarity

Any process that activates or increases the frequency, rate or extent of receptor clustering.

Genes annotated directly (1):
- CD81 (CD81 molecule): involved in, ISS

Further genes annotated to more specific terms (5):
DAG1, LAMA1, LRP4, MESD, MUSK

Identifier: GO:1903911
Synonyms: up regulation of receptor clustering; up-regulation of receptor clustering; upregulation of receptor clustering
Parent terms: is a regulation of receptor clustering; is a positive regulation of protein localization to membrane
Regulates: positively regulates receptor clustering
Child terms with annotated genes: positive regulation of skeletal muscle acetylcholine-gated channel clustering (5)
